Leber Congenital Amaurosis
Homo sapiens, DisGeNET, all sources

UMLS: C0339527
Class: Disease or Syndrome

Score 0.3 or more (22):
- CRX (cone-rod homeobox)
- RPE65 (retinoid isomerohydrolase RPE65)
- CRB1 (crumbs cell polarity complex component 1)
- RPGRIP1 (RPGR interacting protein 1)
- NMNAT1 (nicotinamide nucleotide adenylyltransferase 1)
- AIPL1 (AIP like 1 HSP90 co-chaperone)
- CEP290 (centrosomal protein 290)
- IQCB1 (IQ motif containing B1)
- LCA5 (lebercilin LCA5)
- SPATA7 (spermatogenesis associated 7)
- TULP1 (TUB like protein 1)
- KCNJ13 (potassium inwardly rectifying channel subfamily J member 13)
- LRAT (lecithin retinol acyltransferase)
- IMPDH1 (inosine monophosphate dehydrogenase 1)
- RD3 (RD3 regulator of GUCY2D)
- GUCY2D (guanylate cyclase 2D, retinal)
- RDH12 (retinol dehydrogenase 12)
- USP45 (ubiquitin specific peptidase 45)
- GDF6 (growth differentiation factor 6)
- PCYT1A (phosphate cytidylyltransferase 1A, choline)
- IFT140 (intraflagellar transport 140)
- MERTK (MER proto-oncogene, tyrosine kinase)

Score 0.1 to 0.3 (15):
- PALS1 (protein associated with LIN7 1, MAGUK p55 family member)
- ABCA4 (ATP binding cassette subfamily A member 4)
- GRM6 (glutamate metabotropic receptor 6)
- PDE6A (phosphodiesterase 6A)
- RP2 (RP2 activator of ARL3 GTPase)
- USH2A (usherin)
- RGS9 (regulator of G protein signaling 9)
- NR2E3 (nuclear receptor subfamily 2 group E member 3)
- IFT38 (intraflagellar transport 38)
- ZFYVE26 (zinc finger FYVE-type containing 26)
- GIGYF2 (GRB10 interacting GYF protein 2)
- CNGB3 (cyclic nucleotide gated channel subunit beta 3)
- AHI1 (Abelson helper integration site 1)
- CDHR1 (cadherin related family member 1)
- SLC38A8 (solute carrier family 38 member 8)

Score below 0.1, mostly text-mined (46):
CRB2, LCA10, CLTA, OTX2, PTPRC, CNGA3, GUCA1A, MYO7A, CCT2, ADH7, BCL2, EGF, ENO2, GUCA1B, GUCY2F, IMPG1, MEF2A, MEF2C, MT-ND4, NRL, PDE6B, SERPINF1, PRPH, PSMD13, PRPH2,
RPGR, SP4, ELOVL4, TAP2, TUB, HSD17B6, FST, SLC19A2, PRPF8, PNPLA6, CILK1, NINL, RPGRIP1L, IMPG2, NUB1, CNTLN, CABP4, SLC7A14, LPCAT1, GUCY2EP, MIR204
